Organism: Mus musculus
Source: miEAA, GO Annotations indirect mature

microRNAs (22):
mmu-miR-1187, mmu-miR-1839-5p, mmu-miR-196a-5p, mmu-miR-196b-5p, mmu-miR-297a-5p, mmu-miR-297b-5p, mmu-miR-297c-5p, mmu-miR-329-3p, mmu-miR-331-5p, mmu-miR-344d-3p, mmu-miR-344e-3p, mmu-miR-362-3p, mmu-miR-410-3p, mmu-miR-466a-5p, mmu-miR-466e-5p, mmu-miR-466f-3p, mmu-miR-466i-3p, mmu-miR-466m-3p, mmu-miR-466o-3p, mmu-miR-466p-5p, mmu-miR-467f, mmu-miR-669f-3p

microRNA set: eukaryotic 48S preinitiation complex (GO:0033290)
